Disease: Nail and teeth abnormalities-marginal palmoplantar keratoderma-oral hyperpigmentation syndrome
Species: Homo sapiens
Database: Orphanet rare diseases and associated genes
Description: Nail and teeth abnormalities-marginal palmoplantar keratoderma-oral hyperpigmentation syndrome is a rare genetic ectodermal dysplasia syndrome characterized by short stature, nail dystrophy and/or nail loss, oral mucosa and/or tongue hyperpigmentation, dentition abnormalities (delayed teeth eruption, hypodontia, enamel hypoplasia), keratoderma on the margins of the palms and soles and focal hyperkeratosis on the dorsum of the hands and feet. Additionally, dysphagia with esophageal strictures, sensorineural deafness, bronchial asthma and severe iron-deficiency anemia have been observed.
Identifier: ORPHA:423454
Parent terms: is a Ectodermal dysplasia syndrome; is a Autosomal recessive disease with focal palmoplantar keratoderma as a major feature; is a Genetic hyperpigmentation of the skin; is a Hyperpigmentation of the skin

Associated genes (1):
- GRHL2 (grainyhead like transcription factor 2): disease-causing germline mutation(s), PMID:25152456
